congenital nystagmus 1
Mus musculus, Alliance of Genome Resources disease annotations

A congenital nystagmus that has material basis in mutation in the FRMD7 gene (FERM domain-containing-7) on chromosome Xq26.

Identifier: DOID:0111790
Synonyms: congenital motor nystagmus; congenital motor nystagmus 1; FRMD7-related condition; FRMD7-RELATED DISORDERS; FRMD7-related infantile nystagmus; NYS1
Parent terms: is a X-linked recessive disease; is a congenital nystagmus
Evidence codes: IEA electronic annotation; TAS traceable author statement

Associated genes (1):
- Frmd7 (FERM domain containing 7): implicated, TAS (Frmd7<tm1b(KOMP)Wtsi>) PMID:33007925 | implicated via orthology, IEA based on FRMD7 (Hsa)
